Mucocutaneous Lymph Node Syndrome
Homo sapiens, Harmonizome dataset HuGE Navigator Gene-Phenotype Associations

A lymphadenitis characterized by swelling of cervical lymph nodes in infants and young children and inflammation of medium-sized blood vessels located_in body, has_symptom fever, has_symptom congestion of ocular conjunctivae, has_symptom reddening of lips, has_symptom reddening of oral cavity, has_symptom protuberance of tongue papillae and has_symptom edema of extremities. (Human Disease Ontology, DOID_13378)

Set type: phenotype
Association: gene-phenotype associations by automated GWAS curation
Measurement: genetic association by text-mining

Genes (111):
- ABCC4 (ATP binding cassette subfamily C member 4 (PEL blood group))
- ABHD16A (abhydrolase domain containing 16A, phospholipase)
- ABO (ABO, alpha 1-3-N-acetylgalactosaminyltransferase and alpha 1-3-galactosyltransferase)
- ACE (angiotensin I converting enzyme)
- AGER (advanced glycosylation end-product specific receptor)
- AGTR1 (angiotensin II receptor type 1)
- ANGPT1 (angiopoietin 1)
- BAG6 (BAG cochaperone 6)
- BLK (BLK proto-oncogene, Src family tyrosine kinase)
- BTNL2 (butyrophilin like 2)
- C2 (complement C2)
- CAMK2D (calcium/calmodulin dependent protein kinase II delta)
- CASP3 (caspase 3)
- CCL17 (C-C motif chemokine ligand 17)
- CCL3L1 (C-C motif chemokine ligand 3 like 1)
- CCL5 (C-C motif chemokine ligand 5)
- CCR2 (C-C motif chemokine receptor 2)
- CCR3 (C-C motif chemokine receptor 3)
- CCR5 (C-C motif chemokine receptor 5)
- CD14 (CD14 molecule)
- CD209 (CD209 molecule)
- CD40 (CD40 molecule)
- CD40LG (CD40 ligand)
- CLEC5A (C-type lectin domain containing 5A)
- COL11A2 (collagen type XI alpha 2 chain)
- CSMD1 (CUB and Sushi multiple domains 1)
- CTLA4 (cytotoxic T-lymphocyte associated protein 4)
- CX3CR1 (C-X3-C motif chemokine receptor 1)
- CXCL8 (C-X-C motif chemokine ligand 8)
- CXCR1 (C-X-C motif chemokine receptor 1)
- CXCR2 (C-X-C motif chemokine receptor 2)
- FAM167A (family with sequence similarity 167 member A)
- FCGR2A (Fc gamma receptor IIa)
- FCGR2C (Fc gamma receptor IIc (gene/pseudogene))
- FCGR3A (Fc gamma receptor IIIa)
- FCGR3B (Fc gamma receptor IIIb)
- FGB (fibrinogen beta chain)
- FGF23 (fibroblast growth factor 23)
- FUT2 (fucosyltransferase 2 (H blood group))
- FUT3 (fucosyltransferase 3 (Lewis blood group))
- HCGVIII-2 (HCGVIII-2 pseudogene)
- HLA-A (major histocompatibility complex, class I, A)
- HLA-B (major histocompatibility complex, class I, B)
- HLA-C (major histocompatibility complex, class I, C)
- HLA-DPB1 (major histocompatibility complex, class II, DP beta 1)
- HLA-DQB2 (major histocompatibility complex, class II, DQ beta 2)
- HLA-DRB1 (major histocompatibility complex, class II, DR beta 1)
- HLA-E (major histocompatibility complex, class I, E)
- HLA-G (major histocompatibility complex, class I, G)
- HMOX1 (heme oxygenase 1)
- HSPA1A (heat shock protein family A (Hsp70) member 1A)
- HSPA1B (heat shock protein family A (Hsp70) member 1B)
- HSPA1L (heat shock protein family A (Hsp70) member 1 like)
- IL10 (interleukin 10)
- IL18 (interleukin 18)
- IL1A (interleukin 1 alpha)
- IL1B (interleukin 1 beta)
- IL1RN (interleukin 1 receptor antagonist)
- IL4 (interleukin 4)
- IL6 (interleukin 6)
- ITPKC (inositol-trisphosphate 3-kinase C)
- ITPR3 (inositol 1,4,5-trisphosphate receptor type 3)
- KCNN2 (potassium calcium-activated channel subfamily N member 2)
- KDR (kinase insert domain receptor)
- LNX1 (ligand of numb-protein X 1)
- LTA (lymphotoxin alpha)
- MBL2 (mannose binding lectin 2)
- MEFV (MEFV innate immunity regulator, pyrin)
- MIA (MIA SH3 domain containing)
- MICB (MHC class I polypeptide-related sequence B)
- MIF (macrophage migration inhibitory factor)
- MMP1 (matrix metallopeptidase 1)
- MMP11 (matrix metallopeptidase 11)
- MMP12 (matrix metallopeptidase 12)
- MMP13 (matrix metallopeptidase 13)
- MMP2 (matrix metallopeptidase 2)
- MMP26 (matrix metallopeptidase 26)
- MMP3 (matrix metallopeptidase 3)
- MMP7 (matrix metallopeptidase 7)
- MMP9 (matrix metallopeptidase 9)
- MSH5 (mutS homolog 5)
- NAALADL2 (N-acetylated alpha-linked acidic dipeptidase like 2)
- NLRP1 (NLR family pyrin domain containing 1)
- NOD1 (nucleotide binding oligomerization domain containing 1)
- NOS2 (nitric oxide synthase 2)
- NOS3 (nitric oxide synthase 3)
- ORAI1 (ORAI calcium release-activated calcium modulator 1)
- PAFAH1B1 (platelet activating factor acetylhydrolase 1b regulatory subunit 1)
- PDCD1 (programmed cell death 1)
- PELI1 (pellino E3 ubiquitin protein ligase 1)
- PPP1R14C (protein phosphatase 1 regulatory inhibitor subunit 14C)
- PRRC2A (proline rich coiled-coil 2A)
- PSORS1C1 (psoriasis susceptibility 1 candidate 1)
- RAB4B (RAB4B, member RAS oncogene family)
- SELE (selectin E)
- SKIC2 (SKI2 subunit of superkiller complex)
- SMAD3 (SMAD family member 3)
- SMAD5 (SMAD family member 5)
- TAP2 (transporter 2, ATP binding cassette subfamily B member)
- TCP1 (t-complex 1)
- TGFB1 (transforming growth factor beta 1)
- TGFB2 (transforming growth factor beta 2)
- TGFBR2 (transforming growth factor beta receptor 2)
- TIMP4 (TIMP metallopeptidase inhibitor 4)
- TNF (tumor necrosis factor)
- TNFRSF10A (TNF receptor superfamily member 10a)
- TPH2 (tryptophan hydroxylase 2)
- UGT1A9 (UDP glucuronosyltransferase family 1 member A9)
- VEGFA (vascular endothelial growth factor A)
- VWA7 (von Willebrand factor A domain containing 7)
- ZFHX3 (zinc finger homeobox 3)
